GO term: single-stranded DNA binding
Species: Arabidopsis thaliana
Database: Gene Ontology annotations
Description: Binding to single-stranded DNA.
Identifier: GO:0003697
Synonyms: ssDNA binding
Parent terms: is a DNA binding
Child terms with annotated genes: sequence-specific single stranded DNA binding (13); DNA/DNA annealing activity (3)
Aspect: molecular function
Evidence codes: IBA biological aspect of ancestor; IDA direct assay; IEA electronic annotation; ISS sequence or structural similarity; NAS non-traceable author statement

Genes annotated directly (22):
- AT1G30680 (toprim domain-containing protein): enables, IDA PMID:28977480; IEA; IBA
- AT1G49980 (DNA/RNA polymerases superfamily protein): enables, IDA PMID:17550419
- AT3G18580 (Nucleic acid-binding, OB-fold-like protein): enables, IDA PMID:30698803; IEA; IBA
- AT4G03090 (sequence-specific DNA binding transcription factor ATNDX): enables, IDA PMID:23641115; IEA; IBA
- ATWHY2 (WHIRLY 2): enables, IDA PMID:30698803; IEA; IBA
- CSDP1 (cold shock domain protein 1): enables, IDA PMID:17169986; IBA
- EMF1 (embryonic flower 1 (EMF1)): enables, IDA PMID:18281509
- GR-RBP2 (glycine-rich RNA-binding protein 2): enables, IDA PMID:11972043; IDA PMID:16207746; IEA
- GR-RBP3 (glycine-rich RNA-binding protein 3): enables, IDA PMID:11972043
- GR-RBP5 (glycine-rich RNA-binding protein 5): enables, IDA PMID:11972043
- GRP2 (glycine rich protein 2): enables, IDA PMID:17123099; IBA
- GRP4 (glycine-rich RNA-binding protein 4): enables, IDA PMID:11972043; IDA PMID:16207746; IEA
- GRP7 (cold, circadian rhythm, and rna binding 2): enables, IDA PMID:16207746
- MTSSB (mitochondrially targeted single-stranded DNA binding protein): enables, IDA PMID:30698803; IEA; IBA
- OSB1 (Primosome PriB/single-strand DNA-binding protein): enables, IDA PMID:17189341; IEA; IBA
- OSB3 (organellar single-stranded DNA binding protein 3): enables, IDA PMID:30698803; IEA; IBA
- PSRP2 (RNA-binding (RRM/RBD/RNP motifs) family protein): enables, IDA PMID:24220572
- PTAC9 (plastid transcriptionally active 9): enables, IDA PMID:30698803; IEA; IBA
- RAD52-1 (cobalt ion binding protein): enables, IDA PMID:22762281
- UAP56b (DEAD/DEAH box RNA helicase family protein): enables, IDA PMID:23555998
- WHY1 (ssDNA-binding transcriptional regulator): enables, IDA PMID:21911368; IEA; IBA
- XRCC3 (homolog of X-ray repair cross complementing 3 (XRCC3)): enables, ISS PMID:12139010

Genes annotated directly: enables, IBA (32):
- APTX (APRATAXIN-like protein)
- AT1G11800 (endonuclease/exonuclease/phosphatase family protein)
- AT3G23255 (tRNA dimethylallyltransferase)
- BRCA2(IV) (BREAST CANCER 2 like 2A)
- BRCA2B (BRCA2-like B)
- CDC45 (cell division cycle 45)
- CSP3 (cold shock domain protein 3)
- CTC1 (conserved telomere maintenance component 1)
- DMC1 (DNA repair (Rad51) family protein)
- ERCC1 (nucleotide repair protein)
- GRP2B (glycine-rich protein 2B)
- ICU2 (DNA-directed DNA polymerase)
- LON1 (lon protease 1)
- LON3 (lon protease 3)
- LON4 (lon protease 4)
- MCM2 (minichromosome maintenance (MCM2/3/5) family protein)
- MCM3 (Minichromosome maintenance (MCM2/3/5) family protein)
- MCM4 (Minichromosome maintenance (MCM2/3/5) family protein)
- MCM5 (Minichromosome maintenance (MCM2/3/5) family protein)
- MCM6 (minichromosome maintenance (MCM2/3/5) family protein)
- MCM8 (minichromosome maintenance 8)
- MCM9 (minichromosome maintenance 9)
- MIM (P-loop containing nucleoside triphosphate hydrolases superfamily protein)
- PRL (Minichromosome maintenance (MCM2/3/5) family protein)
- RAD51B (DNA repair (Rad51) family protein)
- RAD51D (DNA repair RAD51-like protein)
- RPA2 (replicon protein A2)
- RPA32B (Replication protein A, subunit RPA32)
- SMC5 (structural maintenance of chromosomes 5)
- SMC6A (structural maintenance of chromosomes 6A)
- TDP1 (tyrosyl-DNA phosphodiesterase-like protein)
- UVH1 (Restriction endonuclease, type II-like superfamily protein)

Genes annotated directly: enables, IEA; IBA (8):
- RECA2 (recA DNA recombination family protein)
- RECA3 (RECA homolog 3)
- WHY3 (ssDNA-binding transcriptional regulator)
- AT1G30660 (nucleic acid binding protein)
- RAD51 (RAS associated with diabetes protein 51)
- AT3G32920 (P-loop containing nucleoside triphosphate hydrolases superfamily protein)
- RECA1 (recA DNA recombination family protein)
- OSB4 (organellar single-stranded DNA binding protein 4)

Genes annotated directly: enables, IEA (6):
MDO1, AT3G49000, MCM10, AT2G37020, UVH3, AT2G26470

Shown not to apply (1):
- UAP56a (DEAD/DEAH box RNA helicase family protein): enables, IDA PMID:23555998

Complexes and other annotated entities (3):
- WHY2 complex: enables, NAS PMID:21911368
- WHY1 complex: enables, NAS PMID:21911368
- WHY3 complex: enables, NAS PMID:21911368

Further genes annotated to more specific terms (16):
- AT1G52950 (Nucleic acid-binding, OB-fold-like protein)
- AT2G04395 (Nucleic acid-binding, OB-fold-like protein)
- AT2G05642 (Nucleic acid-binding, OB-fold-like protein)
- AT4G19130 (Replication factor-A protein 1-like protein)
- AT5G07810 (SNF2 domain-containing protein / helicase domain-containing protein / HNH endonuclease domain-containing protein)
- AtPOT1a (Nucleic acid-binding, OB-fold-like protein)
- AtPOT1b (Nucleic acid-binding, OB-fold-like protein)
- CHR18 (chromatin remodeling factor18)
- RAD50 (DNA repair-recombination protein (RAD50))
- RecQl3 (DEAD/DEAH box RNA helicase family protein)
- RPA1A (replication protein A 1A)
- RPA70B (RPA70-kDa subunit B)
- RPA70C (Replication factor-A protein 1-like protein)
- RPA70D (Replication factor-A protein 1-like protein)
- TRB2 (Homeodomain-like/winged-helix DNA-binding family protein)
- TRB3 (telomere repeat binding factor 3)
